detection of fungus
Homo sapiens, Gene Ontology annotations

The series of events in which a stimulus from a fungus is received and converted into a molecular signal.

Identifier: GO:0016046
Synonyms: detection of fungi
Parent terms: is a response to fungus; is a detection of other organism
Child terms with annotated genes: detection of yeast (2)
Aspect: biological process
Evidence codes: IDA direct assay; IEA electronic annotation; NAS non-traceable author statement

Genes annotated directly (2):
- TLR4 (toll like receptor 4): involved in, NAS PMID:11254600
- CLEC7A (C-type lectin domain containing 7A): involved in, IDA (occurs in dendritic cell; occurs in macrophage) in interaction with taxon 5476 PMID:19358895; IEA

Further genes annotated to more specific terms (1):
- CLEC6A (C-type lectin domain containing 6A)
